GO term: mitochondrial electron transport, succinate to ubiquinone
Species: Homo sapiens
Database: Gene Ontology annotations
Description: The transfer of electrons from succinate to ubiquinone that occurs during oxidative phosphorylation, mediated by the multisubunit enzyme known as complex II.
Identifier: GO:0006121
Synonyms: mitochondrial electron transport, succinate to coenzyme Q; oxidative phosphorylation, succinate to ubiquinone
Parent terms: is a aerobic electron transport chain; part of mitochondrial ATP synthesis coupled electron transport
Aspect: biological process
Evidence codes: IBA biological aspect of ancestor; IEA electronic annotation; NAS non-traceable author statement

Genes annotated directly (5):
- SDHA (succinate dehydrogenase complex flavoprotein subunit A): involved in, NAS PMID:30030361; IBA
- SDHAF2 (succinate dehydrogenase complex assembly factor 2): involved in, IBA; IEA
- SDHB (succinate dehydrogenase complex iron sulfur subunit B): involved in, NAS PMID:30030361
- SDHC (succinate dehydrogenase complex subunit C): involved in, NAS PMID:30030361; IBA
- SDHD (succinate dehydrogenase complex subunit D): involved in, NAS PMID:30030361; IBA

Complexes and other annotated entities (1):
- Mitochondrial respiratory chain complex II: involved in, NAS PMID:30030361
